Organism: Homo sapiens
Source: Harmonizome dataset CTD Gene-Disease Associations
Set type: disease
Association: gene-disease associations by manual literature curation
Measurement: association by literature curation

Genes (31):
HTR2C, CYP3A4, SLC22A2, GDPD3, KCNH2, CYP2D6, HTR2A, SERPINA3, NPY, CAT, INHBE, CYP2C19, FNDC4, SLC6A4, GRIK2, TAGLN, PRL, NR0B2, BDNF, CREB1, HTR1A, CYP3A5, DRD1, MAOA, NUPR1,
HMGCS1, DEPP1, WIPI1, RELN, SREBF2, CASP3

Gene set: Affective Disorders, Psychotic
Link: http://ctdbase.org/detail.go?type=disease&acc=MESH:D000341
